Organism: Homo sapiens
Source: miEAA, NPInter mature

microRNAs (218):
hsa-miR-302c-3p, hsa-miR-3666, hsa-miR-449b-3p, hsa-miR-19b-1-5p, hsa-miR-205-3p, hsa-miR-515-3p, hsa-miR-578, hsa-miR-3168, hsa-miR-3143, hsa-miR-26a-2-3p, hsa-miR-105-3p, hsa-miR-615-3p, hsa-miR-429, hsa-miR-454-3p, hsa-miR-3133, hsa-miR-181a-2-3p, hsa-miR-214-3p, hsa-miR-192-3p, hsa-miR-548x-3p, hsa-miR-136-3p, hsa-miR-1278, hsa-miR-23c, hsa-miR-606, hsa-miR-24-1-5p, hsa-miR-1276,
hsa-miR-148b-3p, hsa-miR-942-5p, hsa-miR-3118, hsa-miR-4263, hsa-miR-301a-3p, hsa-miR-3136-5p, hsa-miR-889-3p, hsa-miR-629-3p, hsa-miR-4327, hsa-miR-92b-3p, hsa-miR-380-3p, hsa-miR-655-3p, hsa-miR-758-3p, hsa-miR-4320, hsa-miR-129-2-3p, hsa-miR-130a-3p, hsa-miR-20a-3p, hsa-miR-30b-3p, hsa-miR-323a-3p, hsa-miR-1266-5p, hsa-miR-4288, hsa-miR-92a-1-5p, hsa-miR-548h-5p, hsa-miR-548c-3p, hsa-miR-2113,
hsa-miR-548d-3p, hsa-miR-491-3p, hsa-miR-4465, hsa-miR-369-3p, hsa-miR-3127-5p, hsa-miR-451a, hsa-miR-130b-3p, hsa-miR-26b-3p, hsa-miR-507, hsa-miR-379-3p, hsa-miR-3200-3p, hsa-miR-450a-5p, hsa-miR-576-3p, hsa-miR-7-1-3p, hsa-miR-548i, hsa-miR-513c-5p, hsa-miR-19a-3p, hsa-miR-4301, hsa-miR-3166, hsa-miR-4458, hsa-miR-489-3p, hsa-miR-19b-2-5p, hsa-miR-425-3p, hsa-miR-3529-5p, hsa-miR-34c-5p,
hsa-miR-624-3p, hsa-miR-522-3p, hsa-miR-374c-5p, hsa-miR-200c-3p, hsa-miR-409-5p, hsa-miR-9-3p, hsa-miR-188-3p, hsa-miR-195-3p, hsa-miR-545-3p, hsa-miR-125b-5p, hsa-miR-374a-3p, hsa-miR-548a-3p, hsa-miR-424-5p, hsa-miR-888-3p, hsa-miR-873-5p, hsa-miR-876-3p, hsa-miR-500a-3p, hsa-miR-22-3p, hsa-miR-30d-3p, hsa-miR-149-3p, hsa-miR-3148, hsa-miR-944, hsa-miR-335-3p, hsa-miR-409-3p, hsa-miR-449a,
hsa-miR-556-3p, hsa-miR-543, hsa-miR-514b-3p, hsa-miR-1324, hsa-miR-23b-3p, hsa-miR-582-3p, hsa-miR-134-5p, hsa-miR-602, hsa-miR-148a-3p, hsa-miR-1248, hsa-miR-362-3p, hsa-miR-561-3p, hsa-miR-4307, hsa-miR-548f-3p, hsa-miR-708-3p, hsa-miR-33b-3p, hsa-miR-374b-3p, hsa-miR-744-3p, hsa-miR-4500, hsa-miR-23a-3p, hsa-miR-767-3p, hsa-miR-548b-3p, hsa-miR-3167, hsa-miR-524-3p, hsa-miR-140-3p,
hsa-miR-7-2-3p, hsa-miR-632, hsa-miR-519e-3p, hsa-miR-613, hsa-miR-551b-3p, hsa-miR-29a-3p, hsa-miR-3144-3p, hsa-miR-126-3p, hsa-miR-495-3p, hsa-miR-1297, hsa-miR-338-3p, hsa-miR-32-3p, hsa-miR-3074-3p, hsa-miR-137-3p, hsa-miR-616-3p, hsa-miR-3145-3p, hsa-miR-548a-5p, hsa-miR-223-3p, hsa-miR-410-3p, hsa-miR-450b-3p, hsa-miR-500b-5p, hsa-miR-138-2-3p, hsa-miR-301b-3p, hsa-miR-25-3p, hsa-miR-548j-5p,
hsa-miR-502-3p, hsa-miR-590-3p, hsa-miR-3153, hsa-miR-759, hsa-miR-520a-3p, hsa-miR-4277, hsa-miR-548m, hsa-miR-4295, hsa-miR-3130-3p, hsa-miR-200a-3p, hsa-miR-3065-3p, hsa-miR-761, hsa-miR-28-3p, hsa-miR-141-3p, hsa-miR-185-3p, hsa-miR-4275, hsa-miR-607, hsa-miR-154-3p, hsa-miR-3182, hsa-miR-1911-3p, hsa-miR-586, hsa-miR-532-3p, hsa-miR-4279, hsa-miR-589-3p, hsa-miR-103a-2-5p,
hsa-miR-2117, hsa-miR-4310, hsa-miR-373-3p, hsa-miR-367-3p, hsa-miR-16-2-3p, hsa-miR-21-3p, hsa-miR-4311, hsa-miR-1915-3p, hsa-miR-542-3p, hsa-miR-563, hsa-miR-510-5p, hsa-miR-152-3p, hsa-miR-466, hsa-miR-520d-3p, hsa-miR-3171, hsa-miR-371a-3p, hsa-miR-15b-3p, hsa-miR-570-3p, hsa-miR-216a-3p, hsa-miR-190a-5p, hsa-miR-583, hsa-miR-190b-5p, hsa-miR-33a-3p, hsa-miR-361-3p, hsa-miR-196b-3p,
hsa-miR-885-3p, hsa-miR-4291, hsa-miR-216b-5p, hsa-miR-557, hsa-miR-2116-3p, hsa-miR-200b-3p, hsa-miR-186-3p, hsa-miR-146a-3p, hsa-miR-525-3p, hsa-miR-3156-5p, hsa-miR-548e-3p, hsa-miR-203a-3p, hsa-miR-302a-3p, hsa-miR-30c-1-3p, hsa-miR-548w, hsa-miR-363-3p, hsa-miR-30a-3p, hsa-miR-30e-3p

microRNA set: MATR3
